purine nucleotide transmembrane transporter activity (GO:0015216)
Homo sapiens, miEAA, GO Annotations indirect mature

microRNAs (72):
hsa-let-7a-3p hsa-let-7b-3p hsa-let-7f-1-3p hsa-miR-1-3p hsa-miR-105-5p hsa-miR-1199-3p hsa-miR-1224-3p hsa-miR-1226-5p hsa-miR-1229-3p hsa-miR-125b-5p hsa-miR-1273h-3p hsa-miR-1277-5p hsa-miR-129-5p hsa-miR-1304-5p hsa-miR-1343-5p hsa-miR-155-5p hsa-miR-16-5p hsa-miR-185-3p hsa-miR-185-5p hsa-miR-188-5p hsa-miR-1914-3p hsa-miR-23b-3p hsa-miR-2467-3p hsa-miR-300 hsa-miR-3150a-3p
hsa-miR-3166 hsa-miR-3175 hsa-miR-3184-5p hsa-miR-324-5p hsa-miR-335-5p hsa-miR-3622a-3p hsa-miR-3622b-3p hsa-miR-381-3p hsa-miR-3924 hsa-miR-423-5p hsa-miR-4254 hsa-miR-4306 hsa-miR-4308 hsa-miR-4323 hsa-miR-4644 hsa-miR-4666a-3p hsa-miR-4675 hsa-miR-4741 hsa-miR-4758-3p hsa-miR-4771 hsa-miR-491-5p hsa-miR-499b-5p hsa-miR-5194 hsa-miR-610 hsa-miR-634
hsa-miR-6510-5p hsa-miR-6731-5p hsa-miR-6734-5p hsa-miR-6738-5p hsa-miR-6763-5p hsa-miR-6805-5p hsa-miR-6820-5p hsa-miR-6825-5p hsa-miR-6834-5p hsa-miR-6846-5p hsa-miR-6848-5p hsa-miR-7-1-3p hsa-miR-7-2-3p hsa-miR-766-3p hsa-miR-7853-5p hsa-miR-8064 hsa-miR-8085 hsa-miR-873-3p hsa-miR-935 hsa-miR-939-5p hsa-miR-98-3p hsa-miR-98-5p
